# R2TP complex

Organism: Aspergillus nidulans FGSC A4
Source: Gene Ontology annotations
Aspect: cellular component
Evidence codes: IBA biological aspect of ancestor; IEA electronic annotation

A highly conserved protein complex comprised of two ATP-dependent DNA helicases (Rvb1p and Rvb2p in yeast, Pontin52 and Reptin52 in humans), Pih1p in yeast or PIH1D1 in humans, and Tah1 in yeast or RPAP3 in humans. The complex associates with Hsp90 and is thought to have a role in assembly of large protein or protein/nucleic acid complexes. In this role it is involved in multiple processes such as box C/D snoRNP biogenesis, phosphatidylinositol-3 kinase-related protein kinase (PIKK) signaling, RNA polymerase II assembly, and others.

Genes annotated directly (2):
- rvb2 (RuvB family ATP-dependent DNA helicase reptin): part of, IBA; IEA
- rvb1 (RuvB family ATP-dependent DNA helicase pontin): part of, IBA; IEA

Identifier: GO:0097255
Parent terms: is a protein-containing complex
